MP_YELLOW_COAT_COLOR
Mus musculus, MSigDB 2026.2.Mm, Mammalian Phenotype Ontology

amount and distribution of yellow pigment (phaeomelanin) relative to black or brown pigment (eumelanin) is maximally increased in agouti hair

Exact source: MP:0003136

Members (9):
Oca2, a, Elovl3, Mitf, Pomc, Eda, Sox2, Mc1r, Ace2
